# PD120640

Organism: Homo sapiens
Source: Probes & Drugs

Targets (9):
- CYP1A2 (cytochrome P450 family 1 subfamily A member 2): biochemical pActivity 4.9
- CYP2C19 (cytochrome P450 family 2 subfamily C member 19): biochemical pActivity 5.05
- CYP2C9 (cytochrome P450 family 2 subfamily C member 9): biochemical pActivity 5.05
- CYP2D6 (cytochrome P450 family 2 subfamily D member 6 (gene/pseudogene)): biochemical pActivity 6.6
- CYP3A4 (cytochrome P450 family 3 subfamily A member 4): biochemical pActivity 4.4
- LMNA (lamin A/C): biochemical pActivity 4.95
- MAPT (microtubule associated protein tau): biochemical pActivity 4.6
- NPSR1 (neuropeptide S receptor 1): biochemical pActivity 5.0
- RORC (RAR related orphan receptor C): biochemical pActivity 4.5
